Compounds and their targets, DrugCentral
Organism: Mus musculus

sulconazole: Ido2 (pIC50 5; enzyme); Ido1 (pIC50 4.53; enzyme)
beclometasone dipropionate: Il5 (pIC50 4.58; unclassified)
budesonide: Il5 (pIC50 4.58; unclassified)
ruxolitinib: Jak2 (pEC50 6.73; kinase)
tofacitinib: Jak3 (pIC50 7.32; kinase); Jak2 (pIC50 5.69; kinase)
tedisamil: Kcna7 (blocker; pIC50 4.7; ion channel)
fampridine: Kcnc1 (blocker; pIC50 4.5; ion channel)
flecainide: Kcnc1 (blocker; pIC50 4; ion channel)
bupivacaine: Kcnd3 (blocker; pIC50 4.5; ion channel)
diazoxide: Kcnj11 (activator; pEC50 4.2; ion channel)
tolbutamide: Kcnj11 (blocker; pIC50 4.5; ion channel)
glibenclamide: Kcnj11 (blocker; pIC50 5.7; ion channel)
maprotiline: Kcnj6 (blocker; pIC50 4; ion channel)
thioridazine: Kcnj6 (gating inhibitor; pEC50 4.2; ion channel)
pimozide: Kcnj6 (gating inhibitor; pEC50 5.5; ion channel)
azimilide: Kcnq1 (blocker; pIC50 5.3; ion channel)
linopirdine: Kcnq1 (inhibitor; pIC50 4.4; ion channel)
retigabine: Kcnq2 (pEC50 5.89; ion channel)
erdafitinib: Kdr (pIC50 10; kinase)
nintedanib: Kdr (pIC50 7.89; kinase)
regorafenib: Kdr (pIC50 8.82; kinase); Flt4 (pIC50 8.82; kinase)
avapritinib: Kit (inhibitor; pIC50 7.66; kinase)
dasatinib: Lck (pKi 10.19; kinase); Blk (pIC50 8.1; kinase)
corticotropin: Mc2r (agonist; pKd 9.8; gpcr)
oleandrin: Notch1 (pIC50 6.92; unclassified)
dexamethasone: Nr1i2 (agonist; pEC50 6.1; nuclear hormone receptor)
trabectedin: Nr1i2 (antagonist; pIC50 8.52; nuclear hormone receptor)
meclozine: Nr1i3 (agonist; pEC50 7.6; nuclear hormone receptor)
testosterone: Nr1i3 (pIC50 4.52; nuclear hormone receptor)
prednisolone: Nr3c1 (pEC50 8.47; transcription factor)
prednisolone tebutate: Nr3c1 (pEC50 8.47; transcription factor)
hydrocortisone succinate: Nr3c1 (pKd 6.72; transcription factor)
hydrocortisone: Nr3c1 (pKd 7.37; transcription factor)
levocabastine: Ntsr2 (agonist; pIC50 8.7; gpcr)
nalbuphine: Oprk1 (agonist; pIC50 7.4; gpcr)
oxycodone: Oprm1 (pEC50 6.8; gpcr); Oprk1 (pEC50 4.8; gpcr)
flusalan: Oprm1 (pIC50 8.07; gpcr)
phenazocine: Oprm1 (pIC50 8.1; gpcr)
fentanyl: Oprm1 (pKi 8.23; gpcr); Oprd1 (pIC50 8.03; gpcr)
oxymorphone: Oprm1 (pKi 8.3; gpcr); Oprd1 (pKi 6.21; gpcr)
